HES1 (hes family bHLH transcription factor 1)
Homo sapiens, ChEA3 tissue library, breast

Content: genes co-expressed with the factor in samples of this tissue

Co-expressed genes (300):
DND1, AP4M1, IRF2BPL, WBP4, URAHP, CATSPERH, UQCC2, MRPL57, CTBP2, CHRNE, TBCA, PTGDR2, PIN4, METAP2, DDTL, COX17, CORT, MT-ATP6, SNRNP27, RPL31, RPLP1, UQCRQ, MSRB2, RAB13, DLEC1,
CWC15, ZNF579, POLR2J, RPL37, LCMT2, TMA7, TXNL4A, RPL38, UBE2I, PABPN1, CASKIN1, SLC5A2, TAF10, DNMT3A, PEBP1, PPIG, LENG1, PGP, COX5B, RNF39, POLR3GL, TUSC1, RMND5B, CIRSR, EIF5B,
TOMM7, ATP6V1E2, CSTB, EIF5AL1, FRG1BP, UQCRB, SYF2, RTF1, ADIRF, TTF1, UQCC5, FSCN3, RP9, PAEP, RPL37A, HMGB1P3, SAMD11, GABARAP, LSMEM2, BEX5, CLDN22, MOSMO, BRD7, ZCRB1, ING2,
RP11-810D13.1, DOC2A, MT-ND3, TMEM258, RP11-561B11.2, SOX11, RPL28, PTRHD1, IRX5, CXCR5, ANAPC11, SNRPB2, TTC1, SETD6, TMEM223, SNRPG, POLE4, TMEM18, COMT, HMGB1P21, H3-3A, TIMM8B, RPL41, RBM17, JTB,
NDUFB6, C1orf35, RPL34, FUZ, HEBP2, GDE1, GADD45GIP1, COX7B, LARP7, MRPS21, RP11-886H22.1, FMC1, RPS26, PDAP1, RP11-468E2.2, SH2D7, DALRD3, RPL14, MESP1, CBX3, FAM133DP, RBIS, ATP5IF1, PHC1, CHMP3,
RP11-461G12.2, RTRAF, RPL13AP3, ANKRD20A1, RPL36A, RPL36AL, FAM149B1, ERG28, LRRC69, NDUFB4, EME1, CSNK2B, MESD, SRP19, MPHOSPH10, SNU13, MRPL14, CCDC74BP1, SMIM20, DARS1, BOLA2, EBAG9, MPHOSPH6, RP11-691N7.6, SLC4A1,
UQCR10, RNF7, CCDC34, IER5L, RPS19, KNOP1, GCSH, AC009502.1, ATG10, FLOT1, RP11-451G4.2, C19orf18, CABP7, GSTT2, COX7C, PHYKPL, RP11-354K4.1, CHCHD1, RWDD1, CFDP1, RP11-428J1.2, SEM1, SNRPF, YIPF2, ECE2,
RPP25, TMEM51, NSA2, FRG1, LSM5, CNNM2, TIMMDC1, FAM133A, RP11-324H7.1, RP11-484L7.1, ATP6V1C2, DMAC1, COX6B1, RAC1, MEA1, ANKRD9, CWF19L2, PLD4, CHRAC1, NICOL1, NEMF, RPL35A, AC110615.1, LSM4, LITAF,
STK16, OR7E38P, ZBTB46, LOC102724594, RPS6KA6, RBM25, OCIAD2, ATAD3C, NPRL3, DYNC2I1, CAMK2N1, TCEA3, RP11-290O12.1, HMGN1P16, ZNF837, ECI1, TRMT112, MT-ND1, GATC, ATP5MF, PPIA, ZBTB7A, TXN2, CCDC25, DYNLT2B,
PAQR4, ANKRD19P, BCL3, DNAJC2, NUDT17, C15orf61, CBX4, RP11-819M15.2, MAFF, GOLGA6L10, RBMX2, NDUFA3, UQCC3, MCEE, IRX3, THAP3, OR7E14P, CMTM7, RPL10AP2, CDKN2A, RPL17-C18orf32, RNASEH1, RP9P, EIF3J, PAQR7,
MSH5-SAPCD1, RAB27A, PRICKLE4, RPL13, RSAD1, RP11-1060J15.5, CTNNBIP1, RP11-234A1.1, VDAC1P8, ELOB, CISD1, SMIM10L1, CXCL17, RP4-814D15.2, SMAGP, GLTP, UPF3B, SMDT1, GTF3A, ZNF502, AC133965.1, SELENOH, PHLDA2, RDH11, RP11-631M6.2,
B3GALT6, RP1-228H13.1, PAICSP1, BAIAP3, IER5, SREK1IP1, NRARP, FAM162A, MPHOSPH8, ANAPC16, SLC37A4, CCNK, LENG9, TBC1D3I, ZNF706, PWP1, PSMD7, PCBD1, MT-CYB, SPOUT1, CTU1, EIF2S2, RP11-345J4.5, RPS29, NEUROD1
